Trehalose Anabolism WP398
Saccharomyces cerevisiae, YeastEnrichr library WikiPathways 2018

Set type: genes taking part in a curated pathway

Genes (10):
- UGP1 (UTP glucose-1-phosphate uridylyltransferase)
- ATH1 (alpha,alpha-trehalase ATH1)
- NTH1 (alpha,alpha-trehalase NTH1)
- PGM2 (phosphoglucomutase PGM2)
- TPS3 (trehalose 6-phosphate synthase/phosphatase complex subunit)
- YHL012W (UTP--glucose-1-phosphate uridylyltransferase)
- TPS2 (trehalose-phosphatase TPS2)
- TPS1 (alpha,alpha-trehalose-phosphate synthase (UDP-forming) TPS1)
- TSL1 (trehalose 6-phosphate synthase/phosphatase complex subunit)
- PGM1 (phosphoglucomutase PGM1)
